TEF (TEF transcription factor, PAR bZIP family member)
Homo sapiens, ChEA3 tissue library, colon

Content: genes co-expressed with the factor in samples of this tissue

Co-expressed genes (300):
GNA11, ZNF219, ANKRD9, KCNK5, PLEKHG6, SLC25A23, RETSAT, CDKN2B, NEURL1B, GALNT12, MGAT4B, CRAT, VIPR1, CDC42BPG, SOWAHA, IGSF9, ACVR1B, MMP15, NR2F6, TPRG1L, PLCD1, PLCD3, ERBB2, LDHD, TPRN,
DAB2IP, ITPKA, MAST2, GRAMD4, PADI2, COBL, PRR15, IHH, CACFD1, CNNM4, ESRRA, C1orf115, SEPHS2, TJP3, CHAD, SEMA4G, CGN, AKAP1, SPINT1, SLC22A5, ADCY6, SLC35D2, PACSIN2, RAPGEFL1, TMEM37,
ZER1, MYO1D, NHSL3, ACADS, INPP5J, ST14, SLC22A23, EPHX2, CHP2, HNF4A, ARHGEF16, PTPRF, TDP2, USH1C, PTK6, ACSS2, WSCD1, AOC1, KLC4, KIAA2013, CAPN5, GPRIN2, SGK2, DNM2, SMPD3,
NHERF1, MISP, MARVELD3, PSKH1, DTX4, RFLNA, CKB, CLCN2, MEP1A, PGAP3, HSD11B2, PIGZ, TST, PFKL, MXI1, VDR, APPL2, GBA2, CAMSAP3, FBXW5, MIGA2, MYH14, EIF4EBP2, THRA, RAB40C,
ZBTB7B, MYO1A, SLC39A5, LYPD8, INAVA, PXMP2, CDC42EP4, ARHGEF37, ASB13, TNK1, MAPK13, CHMP4B, LLGL2, NR1I2, SOWAHB, PTPRH, FGFR2, BEST4, DGAT1, C1orf21, SNX33, SHROOM1, IGSF3, RETREG2, SLC36A1,
DGCR2, TOM1L2, CRY2, VILL, TTC22, GUCA2A, CLSTN1, CAMK2G, FXYD3, FZD5, C2orf72, RAVER2, MTMR11, PLEKHA6, ACAA1, BRPF3, FBXW4, ZNF768, BTNL8, PRKCZ, ZFYVE28, CAMK2N1, DGKQ, LRRC1, ITPK1,
HOOK2, CDHR5, TSPAN3, PGM1, LGALS4, URGCP, TMEM253, HDHD3, CYP4F12, PTPN21, AMN, ZFYVE27, SRC, MPND, MYO7B, TMEM54, PHLPP2, ATG4D, BMP3, FOXO4, SACK1E, STAP2, GPRC5C, ABCG2, EPHA10,
TMEM94, TMIGD1, BICDL2, PAQR8, CTDSP2, RPS6KA1, GIPC1, PCDH1, GSN, SLC17A4, TSPAN15, EPS8L2, MGLL, PLA2G4F, PKDCC, HECTD3, ARHGAP44, FAM47E-STBD1, PITPNM3, MINK1, STARD10, GPA33, AHCYL2, SAP30L, HSD17B11,
STRADB, DDAH2, ULK3, MYO15B, HADH, TMEM82, SLC9A1, CDX1, VPS51, CYP27A1, EDN2, GPD1L, CMBL, PC, HADHA, FAM110C, P2RY1, CPT1A, INPP5A, HHLA2, MAOA, MPST, ARHGEF10L, AKR7A3, SCAP,
GRTP1, RXRA, PHYH, INF2, TRPM4, ALKBH7, GUCY2C, AC240274.1, DCAF11, ABCC3, CLDN23, GPT, NBL1, FGFR3, HACL2, CLDN7, CHPT1, CDS1, PHETA1, CANT1, SEMA3B, ASAP3, BCL2L2, ATP1A1, PRDX6,
HNF1A, RAB17, ZDHHC7, AKAP19, PPM1A, AMACR, TMEM129, GDE1, ERBB3, PCK2, MACIR, SRI, TAX1BP3, TMEM63B, B4GALNT3, PKIB, PLEKHA7, MAPK3, TMEM250, SLC6A7, IL17RE, HEPH, SLC67A1, NUDT16, OR2S1P,
GALM, IL22RA1, ACSF2, EPB41L4B, BDH1, MVP, ESPN, ABHD12, GLTP, TMEM45B, EEIG1, PMM1, RALGPS1, ACOX1, LRP5, ANXA11, RHOU, DDR1, HIGD1A, TLCD4, VSIG2, WASHC2C, UGP2, LRRN2, VTI1B
